medial membrane band
Candidozyma auris, Gene Ontology annotations

A sterol-rich region of the plasma membrane which forms at the cell surface overlying the contractile ring and spreads into the invaginating plasma membrane surrounding the septum.

Identifier: GO:0032178
Parent terms: is a cellular anatomical structure; part of plasma membrane; part of cell division site
Aspect: cellular component
Evidence codes: IEA electronic annotation

Genes annotated directly (2):
- B9J08_002838: located in, IEA
- B9J08_005564: located in, IEA
